GOBP_TRANS_SYNAPTIC_SIGNALING_BY_TRANS_SYNAPTIC_COMPLEX_MODULATING_SYNAPTIC_TRANSMISSION
Mus musculus, MSigDB 2026.2.Mm, GO biological process

trans-synaptic signaling by trans-synaptic complex, modulating synaptic transmission

Exact source: GO:0099557

Members (8):
Cbln1, Cbln2, Efnb3, Grid1, Grid2, Nptn, Nrxn1, Nrxn3
